Compound: PD140230
Species: Homo sapiens
Database: Probes & Drugs

Targets (6):
- DPP4 (dipeptidyl peptidase 4): covalent; biochemical pActivity 8.93
- DPP9 (dipeptidyl peptidase 9): biochemical pActivity 7.31
- FAP (fibroblast activation protein alpha): biochemical pActivity 6.27
- DPP8 (dipeptidyl peptidase 8): biochemical pActivity 6.81
- DPP7 (dipeptidyl peptidase 7): biochemical pActivity 5.63
- PREP (prolyl endopeptidase): biochemical pActivity 5.76
